# transposable element silencing

Organism: Sus scrofa
Source: Gene Ontology annotations
Aspect: biological process
Evidence codes: IBA biological aspect of ancestor; IEA electronic annotation

Any process that decreases the frequency, rate or extent of transposable element expression. Includes both DNA transposons and retrotransposons.

Genes annotated directly (1):
- BTBD18 (BTB domain containing 18): involved in, IBA

Genes annotated directly: involved in, IEA (5):
- ASZ1 (ankyrin repeat, SAM and basic leucine zipper domain containing 1)
- C6H19orf84 (chromosome 6 C19orf84 homolog)
- MOV10 (Mov10 RNA helicase)
- UBR2 (ubiquitin protein ligase E3 component n-recognin 2)
- ZFP92 (ZFP92 zinc finger protein)

Further genes annotated to more specific terms (17):
SPOCD1 PIWIL1 PPHLN1 MPHOSPH8 TDRD1 FKBP6 TUT4 SMYD5 DNMT3L SETDB1 MORC2 TDRD5 DDX4 TDRD9 PIWIL2 TNRC18 DNMT3A

Identifier: GO:0010526
Synonyms: negative regulation of transposition, RNA-mediated
Parent terms: is a negative regulation of gene expression
Regulates: negatively regulates retrotransposition
Child terms with annotated genes: transposable element silencing by heterochromatin formation (17); transposable element silencing by mRNA destabilization (2)
